# digestive tract development

Organism: Gallus gallus
Source: Gene Ontology annotations
Aspect: biological process
Evidence codes: IBA biological aspect of ancestor; IEA electronic annotation; IMP mutant phenotype

The process whose specific outcome is the progression of the digestive tract over time, from its formation to the mature structure. The digestive tract is the anatomical structure through which food passes and is processed.

Genes annotated directly (1):
- RBPMS2 (RNA binding protein, mRNA processing factor 2): involved in, IMP PMID:25064856

Genes annotated directly: involved in, IBA (6):
CDX4A NIPBLZ NIPBL CDX1 A0A8V0X2U4 CDX2

Genes annotated directly: involved in, IEA (6):
- COBL (cordon-bleu WH2 repeat protein)
- A0A8V0XN14
- PKD1 (polycystin 1, transient receptor potential channel interacting)
- NPR2 (natriuretic peptide receptor 2)
- CLMP (CXADR like membrane protein)
- KIT (KIT proto-oncogene, receptor tyrosine kinase)

Further genes annotated to more specific terms (31):
- AGR2 (anterior gradient 2, protein disulphide isomerase family member)
- ARX (aristaless related homeobox)
- CBFA2T2 (CBFA2/RUNX1 partner transcriptional co-repressor 2)
- CCDC103 (coiled-coil domain containing 103)
- CCDC39 (coiled-coil domain containing 39)
- CCDC40 (coiled-coil domain containing 40)
- CHRD (chordin)
- DACT1 (dishevelled binding antagonist of beta catenin 1)
- DNAAF1 (dynein axonemal assembly factor 1)
- EDNRB (endothelin receptor type B)
- EPHB3 (EPH receptor B3)
- FOXE1 (forkhead box E1 (thyroid transcription factor 2))
- ID2 (inhibitor of DNA binding 2, HLH protein)
- IL6ST (interleukin 6 signal transducer)
- KCNQ1 (potassium voltage-gated channel subfamily Q member 1)
- NPHP3 (nephrocystin 3)
- PCSK5 (proprotein convertase subtilisin/kexin type 5)
- PKDCCA (protein kinase domain containing, cytoplasmic A)
- SALL1 (spalt like transcription factor 1)
- SFRP5 (secreted frizzled related protein 5)
- SMO (smoothened, frizzled class receptor)
- SOX11 (SRY-box 11)
- SOX9 (SRY-box 9)
- SRC (SRC proto-oncogene, non-receptor tyrosine kinase)
- STRA6 (stimulated by retinoic acid 6)
- TCF21 (transcription factor 21)
- TGFB2 (transforming growth factor beta 2)
- TGFB3 (transforming growth factor beta 3)
- WNT11 (Wnt family member 11)
- YAP1 (Yes associated protein 1)
- ZIC3 (Zic family member 3)

Identifier: GO:0048565
Parent terms: is a tube development; is a animal gross anatomical part developmental process; part of digestive system development
Child terms with annotated genes: ectodermal digestive tract development (1); midgut development (2); enteric smooth muscle cell differentiation (1); digestive tract morphogenesis (12); embryonic digestive tract development (12); pharynx development (3); intestinal epithelial cell differentiation (6); hindgut development (1); stomach development (2); determination of digestive tract left/right asymmetry (6)
